TG(20:1(11Z)/14:0/20:2n6)
Homo sapiens, Harmonizome dataset HMDB Metabolites of Enzymes

Link: http://www.hmdb.ca/metabolites/HMDB50306
Set type: metabolite
Association: protein-metabolite associations by manual literature curation
Measurement: association by literature curation

Genes (34):
- APOB (apolipoprotein B)
- CPT1A (carnitine palmitoyltransferase 1A)
- CETP (cholesteryl ester transfer protein)
- MOGAT2 (monoacylglycerol O-acyltransferase 2)
- SLC27A1 (solute carrier family 27 member 1)
- CPT2 (carnitine palmitoyltransferase 2)
- APOA1 (apolipoprotein A1)
- MGLL (monoglyceride lipase)
- LIPA (lipase A, lysosomal acid type)
- PNLIPRP1 (pancreatic lipase related protein 1)
- PNPLA3 (patatin like domain 3, 1-acylglycerol-3-phosphate O-acyltransferase)
- PNLIPRP2 (pancreatic lipase related protein 2 (gene/pseudogene))
- MOGAT1 (monoacylglycerol O-acyltransferase 1)
- LIPG (lipase G, endothelial type)
- CPT1B (carnitine palmitoyltransferase 1B)
- PLB1 (phospholipase B1)
- PNPLA4 (patatin like domain 4, phospholipase and triacylglycerol lipase)
- PNLIP (pancreatic lipase)
- MOGAT3 (monoacylglycerol O-acyltransferase 3)
- APOC3 (apolipoprotein C3)
- APOA5 (apolipoprotein A5)
- CES1 (carboxylesterase 1)
- DGAT2 (diacylglycerol O-acyltransferase 2)
- APOA4 (apolipoprotein A4)
- APOE (apolipoprotein E)
- CD36 (CD36 molecule (CD36 blood group))
- LIPE (lipase E, hormone sensitive type)
- MTTP (microsomal triglyceride transfer protein)
- LIPF (lipase F, gastric type)
- LIPC (lipase C, hepatic type)
- LPL (lipoprotein lipase)
- CEL (carboxyl ester lipase)
- P4HB (prolyl 4-hydroxylase subunit beta)
- DGAT1 (diacylglycerol O-acyltransferase 1)
